# MP_ABNORMAL_OSTEOID_MORPHOLOGY

Organism: Mus musculus
Source: MSigDB 2026.2.Mm, Mammalian Phenotype Ontology

any structural anomaly of newly formed organic bone matrix secreted by osteoblasts, that exists prior to calcification; it is comprised mainly of type I collagen fibers, chondroitin sulfate and osteocalcin

Members (16):
Ano6 Dmp1 Dpp3 Fgf23 Ibsp Ifitm5 Islr Ly6a Naca Nbr1 Phex Serpinf1 Snx10 Terc Usp1 Vdr

Exact source: MP:0010924
